Organism: Homo sapiens
Source: DisGeNET, all sources
Class: Disease or Syndrome

Score 0.1 to 0.3 (19):
- IL2RA (interleukin 2 receptor subunit alpha)
- EPCAM (epithelial cell adhesion molecule)
- CIITA (class II major histocompatibility complex transactivator)
- MPI (mannose phosphate isomerase)
- MYO5B (myosin VB)
- PCSK1 (proprotein convertase subtilisin/kexin type 1)
- RFX5 (regulatory factor X5)
- RFXAP (regulatory factor X associated protein)
- SKIC2 (SKI2 subunit of superkiller complex)
- STAT1 (signal transducer and activator of transcription 1)
- STX3 (syntaxin 3)
- ADAM17 (ADAM metallopeptidase domain 17)
- WNT2B (Wnt family member 2B)
- RFXANK (regulatory factor X associated ankyrin containing protein)
- DGAT1 (diacylglycerol O-acyltransferase 1)
- SKIC3 (SKI3 subunit of superkiller complex)
- ALG3 (ALG3 alpha-1,3- mannosyltransferase)
- SPINK5 (serine peptidase inhibitor Kazal type 5)
- FOXP3 (forkhead box P3)

Disease: Villous atrophy of intestine
UMLS: C0267456
